Organism: Mus musculus
Source: Enrichr library MGI Mammalian Phenotype Level 4 2024
Set type: genes associated with a phenotype
Resource: http://www.informatics.jax.org/

Genes (9):
- Il10 (interleukin 10)
- Traf6 (TNF receptor-associated factor 6)
- Atp4a (ATPase, H+/K+ exchanging, gastric, alpha polypeptide)
- Ank1 (ankyrin 1, erythroid)
- Exoc6 (exocyst complex component 6)
- Trf (transferrin)
- Fech (ferrochelatase)
- Slc12a4 (solute carrier family 12, member 4)
- Hbb (hemoglobin beta chain complex)

Set: Hypochromic Anemia MP:0008387
